Organism: Rattus norvegicus
Source: miEAA, GO Annotations indirect mature

microRNAs (2):
rno-miR-9a-5p, rno-miR-146a-5p

microRNA set: positive regulation of hyaluronan biosynthetic process (GO:1900127)
